b cell activation involved in immune response
Homo sapiens, Harmonizome dataset GO Biological Process Annotations

The change in morphology and behavior of a mature or immature B cell during an immune response, resulting from exposure to a mitogen, cytokine, chemokine, cellular ligand, or an antigen for which it is specific. (Gene Ontology, GO_0002312)

Link: http://amigo.geneontology.org/amigo/term/GO:0002312
Set type: biological process
Association: gene-biological process associations from curated gene annotations
Measurement: association by literature curation

Genes (32):
ABL1, ADA, AICDA, BATF, BCL3, CD180, CD40LG, ERCC1, EXO1, EXOSC3, EXOSC6, GAPT, GPR183, HSPD1, IFNB1, ITFG2, LGALS1, LGALS8, LIG4, MLH1, MSH2, MSH6, NBN, NKX2-3, PLCG2,
PLCL2, PTK2B, RNF168, RNF8, SWAP70, TLR4, XRCC4
